# nephron tubule morphogenesis

Organism: Gallus gallus
Source: Gene Ontology annotations
Aspect: biological process
Evidence codes: IEA electronic annotation

The process in which the anatomical structures of a nephron tubule are generated and organized. A nephron tubule is an epithelial tube that is part of the nephron, the functional part of the kidney.

Genes annotated directly (1):
- WT1 (Wilms tumor 1): involved in, IEA

Further genes annotated to more specific terms (23):
A0A8V1A7R6 BMP4 FGF1 GATA3 GDNF GREM1 HES1 HS3ST3A1 IRX1 IRX2 KIF26B KLHL3 LGR4 LHX1 NOG OSR1 PAX2 PKD1 SOX9 TCF21 TMEM59L WNK4 WNT11

Identifier: GO:0072078
Parent terms: is a renal tubule morphogenesis; is a nephron epithelium morphogenesis; part of nephron tubule development
Child terms with annotated genes: nephron tubule formation (8); distal tubule morphogenesis (3); mesonephric tubule morphogenesis (17); metanephric nephron tubule morphogenesis (3)
